Gene list: completed
Species: Homo sapiens
Database: Harmonizome dataset GeneRIF Biological Term Annotations
Set type: biological term
Association: gene-biological term associations from literature-supported statements describing functions of genes
Measurement: association by literature curation

Genes (34):
SAT1, IGFBP3, DISC1, CDH9, MSH2, CDT1, BDNF, IDS, ALDH2, APP, PI4KB, MAOA, HTT, NFE2L2, HAMP, MT1F, CEP55, SLC6A4, TPH2, PLK1, FKBP5, MID1, ABCE1, ATP7B, PI4KA,
IFNB1, HTR1B, TRIM5, CDH10, HTR1A, DTL, TPH1, VEGFA, ABCB1
